Organism: Bos taurus
Source: Gene Ontology annotations
Aspect: biological process
Evidence codes: IEA electronic annotation

Genes annotated directly (1):
- PLEK2 (pleckstrin 2): involved in, IEA

Further genes annotated to more specific terms (65):
CSF2, PALM, TSLIG3A, ACTR2, CCP110, GPM6A, WASF2, CROCC, ACTR3, NCKAP1, FNBP1L, TWF2, CEP120, WNT1, FUZ, PPP1R35, GSK3B, TAPT1, NRP1, ZMYND10, ARPC2, IFT20, CDC42EP4, F2RL1, TMEM216,
AVIL, COBL, MYO3A, HRAS, DEF8, IL5, CDC42EP2, RIPOR2, NDEL1, DOCK11, CCDC88A, CDC42EP5, CUL3, CEP135, PLCE1, EPS8L2, SEPTIN9, RAP2A, SAXO1, EPS8L3, WRAP73, SEPTIN7, CDC42, RAC2, CDC42EP1,
PLEKHM1, RAPGEF6, IFT88, STK26, ENTR1, MSTN, KCTD17, MYO3B, KCTD10, MIEN1, ARHGAP35, PIK3CA, TNIK, RABL3, CYFIP1

GO term: positive regulation of plasma membrane bounded cell projection assembly
Any process that activates or increases the frequency, rate or extent of plasma membrane bounded cell projection assembly.
Identifier: GO:0120034
Parent terms: is a positive regulation of cell projection organization; is a positive regulation of cellular component biogenesis; is a regulation of plasma membrane bounded cell projection assembly
Regulates: positively regulates plasma membrane bounded cell projection assembly
Child terms with annotated genes: positive regulation of lamellipodium assembly (13); positive regulation of pseudopodium assembly (5); positive regulation of cilium assembly (23); positive regulation of filopodium assembly (10); positive regulation of podosome assembly (2); positive regulation of ruffle assembly (8); positive regulation of microvillus assembly (4)
